GRIFOLIC ACID
Homo sapiens, Probes & Drugs

Targets (4):
- APP (amyloid beta precursor protein): biochemical pActivity 4.69
- BACE1 (beta-secretase 1): biochemical pActivity 5.85
- FFAR4 (free fatty acid receptor 4): partial agonist; biochemical pActivity 4.95
- PTPN1 (protein tyrosine phosphatase non-receptor type 1): biochemical pActivity 5.44
